F-box only protein 3 (FBXO3)
Therapeutic Target Database, preclinical target

Gene: FBXO3
Function: Substrate recognition component of the SCF (SKP1-CUL1-F-box protein)-type E3 ubiquitin ligase complex. Mediates the ubiquitination of HIPK2 and probably that of EP300, leading to rapid degradation by the proteasome. In the presence of PML, HIPK2 ubiquitination still occurs, but degradation is prevented. PML, HIPK2 and FBXO3 may act synergically to activate p53/TP53-dependent transactivation.

Drugs by highest clinical status
Preclinical: BC-1215
